Organism: Homo sapiens
Source: Harmonizome dataset CORUM Protein Complexes
Set type: protein complex
Association: protein-protein complex associations from curated complexes
Measurement: association by literature curation

Genes (12):
- CHUK (component of inhibitor of nuclear factor kappa B kinase complex)
- IKBKG (inhibitor of nuclear factor kappa B kinase regulatory subunit gamma)
- KPNA3 (karyopherin subunit alpha 3)
- NFKB1 (nuclear factor kappa B subunit 1)
- NFKB2 (nuclear factor kappa B subunit 2)
- NFKBIA (NFKB inhibitor alpha)
- NFKBIB (NFKB inhibitor beta)
- NFKBIE (NFKB inhibitor epsilon)
- REL (REL proto-oncogene, NF-kB subunit)
- RELA (RELA proto-oncogene, NF-kB subunit)
- RELB (RELB proto-oncogene, NF-kB subunit)
- TNIP2 (TNFAIP3 interacting protein 2)

Gene list: TNF-alpha/NF-kappa B signaling complex (CHUK, KPNA3, NFKB2, NFKBIB, REL, IKBKG, NFKB1, NFKBIE, RELB, NFKBIA, RELA, TNIP2)
Link: http://mips.helmholtz-muenchen.de/genre/proj/corum/complexdetails.html?id=5193
